Disease: Imagawa-Matsumoto syndrome
Species: Homo sapiens
Database: GenCC gene-disease validity submissions
Identifier: MONDO:0032916

Genes (1):
- SUZ12 (SUZ12 polycomb repressive complex 2 subunit): moderate (autosomal dominant, Ambry Genetics); definitive (autosomal dominant, Illumina) PMID:19344873 PMID:28229514; strong (autosomal dominant, Labcorp Genetics (formerly Invitae)) PMID:28213670 PMID:28229514; strong (autosomal dominant, PanelApp Australia) PMID:28229514 PMID:31736240; 2 more
